Sickle Cell-Beta-Thalassemia
Homo sapiens, Harmonizome dataset DisGeNET Gene-Disease Associations

Link: https://www.disgenet.org/browser/0/1/0/C0221019
Set type: disease
Association: gene-disease associations curated from genetic association studies
Measurement: genetic association by data aggregation from genome-wide association and other genetic association studies

Genes (7):
- CRP (C-reactive protein)
- G6PD (glucose-6-phosphate dehydrogenase)
- GDF15 (growth differentiation factor 15)
- HBA1 (hemoglobin subunit alpha 1)
- HBA2 (hemoglobin subunit alpha 2)
- HBB (hemoglobin subunit beta)
- SFTPD (surfactant protein D)
